Organism: Homo sapiens
Source: Enrichr library Rare Diseases AutoRIF Gene Lists
Set type: genes associated with a disease
Resource: https://amp.pharm.mssm.edu/geneshot/

Genes (26):
- ABCA3 (ATP binding cassette subfamily A member 3)
- NRXN1 (neurexin 1)
- PRSS21 (serine protease 21)
- SP1 (Sp1 transcription factor)
- ABCA17P (ATP binding cassette subfamily A member 17, pseudogene)
- HBB (hemoglobin subunit beta)
- CREBBP (CREB binding lysine acetyltransferase)
- GPI (glucose-6-phosphate isomerase)
- INS (insulin)
- TSC1 (TSC complex subunit 1)
- ATR (ATR checkpoint kinase)
- TSC2 (TSC complex subunit 2)
- PRSS8 (serine protease 8)
- PKD1 (polycystin 1, transient receptor potential channel interacting)
- ADCY9 (adenylate cyclase 9)
- PTER (phosphotriesterase related)
- RUNX2 (RUNX family transcription factor 2)
- PKD2 (polycystin 2, transient receptor potential cation channel)
- SOX9 (SRY-box transcription factor 9)
- SOX8 (SRY-box transcription factor 8)
- ATRX (ATRX chromatin remodeler)
- FCGBP (Fc gamma binding protein)
- MC4R (melanocortin 4 receptor)
- SRY (sex determining region Y)
- GNG13 (G protein subunit gamma 13)
- TRAP1 (TNF receptor associated protein 1)

Gene list: Chromosome 16p13.3 duplication
